# SNHG12

Organism: Homo sapiens
Source: miEAA, NPInter mature

microRNAs (89):
- hsa-miR-431-5p
- hsa-miR-361-3p
- hsa-miR-92b-3p
- hsa-miR-665
- hsa-miR-106a-3p
- hsa-miR-141-3p
- hsa-miR-186-3p
- hsa-miR-543
- hsa-miR-495-3p
- hsa-miR-200b-5p
- hsa-miR-92a-1-5p
- hsa-miR-744-3p
- hsa-miR-370-3p
- hsa-miR-139-3p
- hsa-miR-326
- hsa-miR-146a-3p
- hsa-miR-217-5p
- hsa-miR-424-5p
- hsa-miR-494-3p
- hsa-miR-367-3p
- hsa-miR-187-3p
- hsa-miR-18a-3p
- hsa-miR-4306
- hsa-miR-493-5p
- hsa-miR-876-5p
- hsa-miR-668-3p
- hsa-miR-488-3p
- hsa-miR-489-3p
- hsa-miR-196b-3p
- hsa-miR-195-3p
- hsa-miR-200c-3p
- hsa-miR-16-1-3p
- hsa-miR-21-3p
- hsa-miR-129-2-3p
- hsa-miR-4500
- hsa-miR-23a-3p
- hsa-miR-382-5p
- hsa-miR-497-3p
- hsa-miR-185-3p
- hsa-miR-218-1-3p
- hsa-miR-1306-3p
- hsa-miR-214-5p
- hsa-miR-5688
- hsa-miR-3167
- hsa-miR-199b-5p
- hsa-miR-338-3p
- hsa-miR-23b-3p
- hsa-miR-200a-5p
- hsa-miR-18b-5p
- hsa-miR-320d
- hsa-miR-320c
- hsa-miR-3129-5p
- hsa-miR-590-3p
- hsa-miR-532-3p
- hsa-miR-33b-3p
- hsa-miR-221-3p
- hsa-miR-429
- hsa-miR-4262
- hsa-miR-4644
- hsa-miR-216a-3p
- hsa-miR-6893-3p
- hsa-miR-130a-3p
- hsa-miR-6504-3p
- hsa-miR-490-3p
- hsa-miR-15b-5p
- hsa-miR-193b-3p
- hsa-miR-4735-5p
- hsa-miR-151a-3p
- hsa-miR-503-3p
- hsa-miR-330-3p
- hsa-miR-33a-3p
- hsa-miR-199a-5p
- hsa-miR-181b-3p
- hsa-miR-339-5p
- hsa-miR-542-3p
- hsa-miR-223-3p
- hsa-miR-103a-2-5p
- hsa-miR-486-3p
- hsa-miR-4429
- hsa-miR-129-5p
- hsa-miR-23c
- hsa-miR-377-3p
- hsa-miR-138-2-3p
- hsa-miR-4458
- hsa-miR-146b-5p
- hsa-miR-224-5p
- hsa-miR-320b
- hsa-miR-147b-3p
- hsa-miR-331-3p
